Organism: Homo sapiens
Source: miEAA, NPInter mature

microRNAs (13):
- hsa-miR-1297
- hsa-miR-181a-3p
- hsa-miR-181b-5p
- hsa-miR-181c-3p
- hsa-miR-181d-5p
- hsa-miR-26a-2-3p
- hsa-miR-26b-3p
- hsa-miR-340-3p
- hsa-miR-374c-5p
- hsa-miR-4262
- hsa-miR-4465
- hsa-miR-543
- hsa-miR-655-3p

microRNA set: TAF13
